Relations of Homo sapiens MCF2L in MSigDB transcription factor motif sets, through Pathway Commons

MCF2L has its expression controlled by HNF1A; JUN; LEF1.